SIX1 (SIX homeobox 1)
Homo sapiens, ChEA3 tissue library, muscle

Content: genes co-expressed with the factor in samples of this tissue

Co-expressed genes (300):
SGCA, JPH1, CUL4A, LMOD3, ANKRD23, SEMA6C, TMOD4, RBFOX1, CNBP, UBE2G1, HJV, RPL3L, CLIC5, KLHL38, LBX1, NRDC, CMBL, TBX1, PPP3CB, FXR1, ALDH5A1, PYGM, FEM1A, SYPL2, UBE2D4,
ASB8, MYOZ1, TMEM38A, PRKCQ, KCNA7, CHRNA10, ASB15, ADSS1, COQ8A, RPUSD4, TRIM7, MYOZ3, LRRC20, DCAF6, DYRK1B, TOB1, KBTBD12, SGCG, SUCLG2, TSPAN7, PFKFB1, CACNG1, STAC3, SATB1, SESN1,
PHKG1, TMEM233, CACNG6, NEURL1, AMPD1, ADHFE1, RAF1, ARX, CAMK2A, MYLK2, ANK1, UBE2D1, PARVB, IL17D, FYCO1, TAPT1, PGM1, C10orf71, PPP1R1A, COQ7, DUSP26, MAOB, DNAJB6, ART1, HIF1AN,
DVL1, ASB10, CPEB3, DDO, MYOT, TCEA3, RORC, CDNF, KCNS3, CASQ1, LRRC2, EPM2A, PIP4K2B, DNASE1L1, PRKAR2A, PROB1, FAM50B, ANKRD40, COBL, AKAP1, IMPA2, CLCN1, SCN1B, FAM220A, EIF4E3,
C22orf39, TMEM52, PLCD4, FBXL17, TMEM143, OSBPL1A, PKIA, UBAC1, COX6A2, SRRD, BIN1, ATP1A2, PLPP7, MYBPC1, YIPF7, CD38, CEP85, SMCO1, RNF157, CBX7, VAPB, ALDH1L1, NXPE3, CIPC, TADA2B,
RCOR3, FHL3, ZBTB18, AR, LDHD, HADH, CACNB1, KCNJ12, TRIM54, GAMT, MAPT, PEBP4, TM6SF1, EEF1A2, TSPYL1, VSIG10, IPO13, KPNA3, NOP9, TLE1, ASB16, CACNA1S, GPT2, LRRC14B, CNKSR1,
GIMAP6, PTPN3, ASB4, NMNAT3, PHYH, APOBEC2, TCAP, CAB39, MBP, SMTNL1, CUTC, TNNC2, TRMT1L, KCNJ11, WWP1, LRRC39, ACAT1, MACROD1, SH2B2, ACHE, DUSP28, HOXC10, LSMEM1, VDAC3, ART3,
ILRUN, STIM1, HOXC9, FXYD1, RXRA, GYS1, RAB10, CACNA2D3, RGMA, SLC24A3, GHR, CNNM4, GIMAP7, DUSP29, TNNI2, FOXO4, PRKN, TEF, PLA2G4F, DCUN1D2, CAMK2B, CAMK2G, ACADL, NIPSNAP2, ATP2B2,
KAT2B, RTN2, TXLNB, TRDN, SLAIN2, BCL2, GPD1L, CCDC43, STBD1, HSDL2, BOLL, ANKRD39, SRL, AGMAT, SRPK3, ST6GALNAC2, MAPK12, POPDC3, SETD3, SLN, GOT2, ATP2A1, FHOD1, UBE2QL1, C2orf68,
P2RY2, MB, FITM1, ALKBH5, NIPSNAP3B, PPM1B, SEMA4D, TBX15, C1orf21, GIMAP1, GKAP1, DUSP13B, ENO3, PPDPFL, CLEC14A, HSPA2, SCN4A, ACADVL, C19orf47, ST3GAL3, THRB, GID4, ACADS, OGDH, TOB2,
JSRP1, RHOBTB1, HOXA10, HADHB, KLHL33, NFATC1, VEZF1, EEPD1, SIX4, SLC25A12, KBTBD13, GPR157, ZNF784, RNF146, NDRG2, SHISA4, CRAT, MEF2D, PLA2G4C, RASA4, AKTIP, COQ10A, ENSA, CYTH1, PPP1R3C,
PABPC4, VPS4A, FXN, DIS3L, BTBD1, UCP3, KIF1C, IDH2, SAMM50, SYNPO, NKAIN1, PPM1J, TRAK1, ASB12, MAMSTR, PERM1, RPP14, SLC25A30, NAA30, TNNT1, FSD2, LMOD2, FBP2, PHKA1, MYPN
